Gene list: NCI-H929
Species: Homo sapiens
Database: Harmonizome dataset COSMIC Cell Line Gene Mutation Profiles
Description: Human multiple myeloma cell line; established from the pleural effusion of a 62-year-old white woman with myeloma (IgAkappa) at relapse. (BRENDA Tissue and Enzyme Source Ontology, BTO_0002416)
Set type: cell line
Association: gene-cell line associations by mutation of gene in cell line
Measurement: gene mutation by data aggregation

Genes (376):
SPANXD, SLC14A2, COLGALT1, CR2, TTN, IFI16, DNAH17, ZNF257, ABCA3, TNRC6C, ACOT8, LRRCC1, LCAT, INSR, NUP98, CSMD1, ATG4C, MAP4K3, ATR, PLXNA4, HMCN1, ANO1, TAS2R4, LCTL, TET1,
CPLANE2, OR2T27, PIK3C2B, SIGLEC7, TEX15, PLP2, CXCL16, SYNGR2, ANGPT1, TPPP, STARD9, NPHP4, BCO1, RRBP1, ABCA12, MGA, MAP4, CNTNAP5, TMEM179, FAN1, ARHGEF18, DOCK4, ABRAXAS1, DIP2C, TNIP1,
TNXB, MEI1, EYA4, BCR, ZNF236, PCP2, ANK2, ADCY4, SPMAP2, TMEM139, PLEKHA5, ADAMTS10, NFIB, IMPG2, PRRC2C, ATXN7L1, HCFC1, MCMBP, DRC10, BNC2, H2BC13, MEF2D, SCN8A, KDM5A, KLHL25,
PPP2R5D, CEP104, USP49, DNAH2, GRHPR, ZAP70, MST1R, SEC23A, RYR2, PRKDC, EPHA5, MCCC1, SIMC1, SIGLEC16, CBX2, DDX51, TMEM220, RETSAT, UNC93A, LRRC61, PAXIP1, EFNA3, OTUD7A, XPO1, ADGRB2,
PARK7, STRIP2, TICAM1, PSMD1, CALY, DMBT1, MYCBPAP, DVL2, ADAMTSL2, SLC35F3, SLC17A9, FCHSD1, MICB, CANX, DPP9, HEATR3, MFSD11, ITPR3, CACNA1G, PCDH17, MOGAT1, METTL17, PCDHGB4, KIF1B, PLCG2,
NOX3, FMN2, SMG1, ADGRB3, ZNF157, TMEM106A, TRNAU1AP, COL9A1, TBX3, ARID1A, DCN, SIN3A, WLS, PLXNB2, NLGN4X, STAB2, THAP4, UBE3D, DDN, TBC1D7, IRS1, POLR1G, ITGA2, CDC20B, TRIM71,
ZNF724, MEGF8, FRG2, RELN, CHI3L1, TLL1, ACAN, NISCH, LRPAP1, ZNF550, CD320, PPP1R16B, PTPRN2, ELMO3, ECHDC2, HIVEP1, FAM90A20, GYS1, EPPK1, RALGAPA2, SLX4, MTIF2, CSNK1G1, SLC6A12, ZNF608,
SART3, UHRF1, DNAH1, KRTAP5-2, CNTN2, KIAA1671, BCOR, COL6A2, GNRHR2, TCHH, ATM, PNMA8B, RSPH3, PKHD1, MYOM2, RP1, CNGB3, ZNF426, HYDIN, KRT16, SRPK2, KBTBD6, TNKS2, THEMIS, CHIT1,
TMPO, EPB41L3, SVEP1, CALB1, DNAH3, NOB1, HUS1B, MASP1, SLC12A3, SLC38A8, SYNGAP1, DNAH8, MRPL53, NOL8, SRSF7, INPP5K, TRIM6-TRIM34, GPR37, INTS5, AHNAK2, PCDHA12, ICE1, RNF170, FREM1, CSMD3,
TMEM120B, APOBR, STARD3, MACF1, PDS5A, DPYD, IARS1, PDE4B, ZBP1, MOS, OR4D9, GTF3C5, SYNE2, TENT5C, MTA3, NRAP, SGCD, SPATS2L, CEMIP2, PIK3C2A, YIF1B, FAAH2, PLXNA1, VAV1, NLRX1,
OLFML2A, SH2D5, RIPOR3, GPATCH8, KCNIP1, FOCAD, RECQL5, SLC25A20, DDO, FGD5, NPRL2, TP53I13, NELL1, PANK4, MYO18A, CHST1, DEPDC7, MTHFD1L, ZNF454, RAB3GAP2, UNC13C, KCNQ1, PIP, CERK, MIF4GD,
ATP7A, SYNJ1, DSP, EPB41L4A, MAGEC1, PRKD2, CLASP1, GCC2, MAP3K12, NPIPB15, TRIM56, VWA8, ELAPOR2, PRKD1, TJP1, THOP1, FAM47E, GPATCH4, CEP350, CSMD2, LOXL3, UNC5D, COQ10B, ATP2B4, SANBR,
TRIM34, CASS4, PCDHB7, MXRA5, NRAS, PRDM13, SP110, SLC35B4, UPB1, COL6A5, FSCB, FIBIN, SLC19A3, CHN1, ABCF1, XIRP1, ZEB1, CPQ, TPM3, PAM, OCM, EFCAB6, FOXC1, CCDC38, ARFGEF1,
KANK2, UTP20, LRRC53, SSTR1, ACSM2B, CTTNBP2, MUC4, ZNF232, ZNF841, ADCY10, LETM1, PITRM1, ZSCAN29, SCYL1, CDC42BPA, CNN1, BRCA2, SYTL2, TTLL8, OR6B2, SULT6B1, RNH1, COL18A1, TRIM21, AGO2,
CARTPT, GSTM5, MYH13, LY9, IGSF3, WNT1, KDM2A, IGSF9B, PPT1, CACNA1E, TNFSF15, PIEZO1, DZIP3, SORL1, RIPK3, CPSF3, DPYSL4, KIAA1210, MYBL1, KMT2D, CELSR3, TTC28, NHLRC2, ADAMTS18, F8,
IL22RA1
